GO term: mitotic spindle elongation
Species: Aspergillus nidulans FGSC A4
Database: Gene Ontology annotations
Description: The cell cycle process in which the distance is lengthened between poles of the mitotic spindle. Mitotic spindle elongation begins during mitotic prophase and ends during mitotic anaphase B.
Identifier: GO:0000022
Synonyms: spindle elongation during mitosis
Parent terms: is a spindle elongation; is a mitotic cell cycle process; part of mitotic sister chromatid segregation; part of mitotic spindle organization
Child terms with annotated genes: mitotic spindle midzone assembly (3); mitotic spindle formation (spindle phase one) (1)
Aspect: biological process
Evidence codes: IBA biological aspect of ancestor; IEA electronic annotation; IMP mutant phenotype

Genes annotated directly (6):
- plkA (protein plkA): acts upstream of or within, IMP PMID:15659171
- klpA: involved in, IEA
- bimG: acts upstream of or within, IMP PMID:2544297
- benA: involved in, IEA
- alpA (protein alpA): involved in, IEA
- tvp38: involved in, IBA

Further genes annotated to more specific terms (3):
- mipA
- bimC
- ANIA_02128 (putative microtubule associated protein (Ase1))
